# agammaglobulinemia 9

Organism: Rattus norvegicus
Source: Rat Genome Database disease ontology annotations
Evidence codes: ISO sequence orthology

An agammaglobulinemia that is characterized by recurrent bacterial infections associated with agammaglobulinemia and absence of circulating B cells and that has material basis in homozygous or compound heterozygous mutation in the SLC39A7 gene on chromosome 6p21.

Genes annotated directly (1):
- Slc39a7 (solute carrier family 39 member 7): ISO from OMIM; ISO from ClinVar PMID:25741868

Identifier: DOID:0081141
Synonyms: Agammaglobulinemia 9, Autosomal Recessive; agammaglobulinemia, autosomal recessive, due to SLC39A7 defect; AGM9; SLC39A7-RELATED CONDITION
Parent terms: is a autosomal recessive disease; is a agammaglobulinemia
